Organism: Homo sapiens
Source: Harmonizome dataset Phosphosite Textmining Biological Term Annotations
Set type: biological term
Association: protein-biological term associations by occurrence of biological term in abstracts of publications describing phosphosite on protein
Measurement: association by text-mining

Genes (75):
ACACA, ACE, AKT1, AKT3, APP, ASS1, BCAR1, CACNA1C, CALD1, CAMK2A, CAV1, CDK1, CDKN1B, CHUK, CLCN3, EIF4EBP1, EP300, F3, FGFR1, FOXO1, GMFG, GSK3A, GSK3B, GUCY1B1, HAS2,
HSPB1, HSPB6, ID2, IKBKB, IRS1, ITGB3, JAK2, KDR, KIT, MAP3K7, MAPK1, MAPK14, MAPK3, MAPK7, MMP14, MTOR, MYL12B, MYL9, NOS1, NOS3, NOX4, OSBP, PDGFRA, PIK3R1, PKN1,
PKN2, PLA2G4A, PLCG1, PLN, PPP1R12A, PPP1R14A, PREX1, PRKAA1, PRKAA2, PRKCB, PRKCZ, PTK2, PTK2B, RB1, RELA, RGCC, RPS6KB1, SRC, STAT1, STAT3, STAT5A, SVIL, TRPC6, VASP, VTN

Gene set: aorta
The great arterial trunk that carries blood from the heart to be distributed by branch arteries through the body. (BRENDA Tissue and Enzyme Source Ontology, BTO_0000135)
